Organism: Homo sapiens
Source: MSigDB 2026.2.Hs, GO biological process

Members (5):
IL19, IL20RA, IL20RB, JAK1, STAT3

Set: GOBP_INTERLEUKIN_19_MEDIATED_SIGNALING_PATHWAY
interleukin-19-mediated signaling pathway
Exact source: GO:0140854
